carboxypeptidase activity
Mus musculus, Gene Ontology annotations

Catalysis of the hydrolysis of a single C-terminal amino acid residue from a polypeptide chain.

Identifier: GO:0004180
Parent terms: is a exopeptidase activity
Child terms with annotated genes: metallocarboxypeptidase activity (29); serine-type carboxypeptidase activity (4); cysteine-type carboxypeptidase activity (4)
Aspect: molecular function
Evidence codes: IBA biological aspect of ancestor; IDA direct assay; IEA electronic annotation; IMP mutant phenotype; ISO sequence orthology; ISS sequence or structural similarity; TAS traceable author statement

Genes annotated directly (18):
- Ace2 (angiotensin converting enzyme 2): enables, TAS PMID:12075344; ISO; IEA
- Aebp1 (AE binding protein 1): enables, IDA PMID:7477299
- Cndp2 (CNDP dipeptidase 2): enables, ISS; IEA; ISO
- Cpa2 (carboxypeptidase A2, pancreatic): enables, IEA; ISO
- Cpa3 (carboxypeptidase A3, mast cell): enables, IEA
- Cpa6 (carboxypeptidase A6): enables, IEA
- Cpb1 (carboxypeptidase B1): enables, ISO; IEA
- Cpb2 (carboxypeptidase B2): enables, IDA PMID:10739389; ISO; IEA
- Cpe (carboxypeptidase E): enables, IMP (occurs in pancreas) PMID:7663508; IMP (occurs in pituitary gland) PMID:7663508; ISO; IEA
- Cpn1 (carboxypeptidase N, polypeptide 1): enables, IDA PMID:10878383; ISO; IEA
- Cpz (carboxypeptidase Z): enables, ISS; IEA; ISO
- Ctsa (cathepsin A): enables, ISO
- Ctsz (cathepsin Z): enables, IEA; ISO
- Folh1 (folate hydrolase 1): enables, IDA PMID:21908619; IBA; IEA
- Lap3 (leucine aminopeptidase 3): enables, ISS; ISO; IEA
- Naalad2 (N-acetylated alpha-linked acidic dipeptidase 2): enables, IDA (occurs in testis) PMID:21908619; IBA; IEA
- Naaladl1 (N-acetylated alpha-linked acidic dipeptidase-like 1): enables, IBA
- Prcp (prolylcarboxypeptidase (angiotensinase C)): enables, IEA

Shown not to apply (2):
- Cpxm1 (carboxypeptidase X, M14 family member 1): enables, IDA PMID:10073577
- Cpxm2 (carboxypeptidase X, M14 family member 2): enables, IDA PMID:9809751

Further genes annotated to more specific terms (22):
- Agtpbp1 (ATP/GTP binding protein 1)
- Cpa1 (carboxypeptidase A1, pancreatic)
- Mindy2 (MINDY lysine 48 deubiquitinase 2)
- Agbl1 (ATP/GTP binding protein-like 1)
- Ctsl (cathepsin L)
- Agbl3 (ATP/GTP binding protein-like 3)
- Agbl5 (ATP/GTP binding protein-like 5)
- Prep (prolyl endopeptidase)
- Cpm (carboxypeptidase M)
- Cpa5 (carboxypeptidase A5)
- Mme (membrane metallo endopeptidase)
- Cpvl (carboxypeptidase, vitellogenic-like)
- Agbl2 (ATP/GTP binding protein-like 2)
- Vash2 (vasohibin 2)
- Matcap1 (microtubule associated tyrosine carboxypeptidase 1)
- Ace (angiotensin I converting enzyme)
- Mindy1 (MINDY lysine 48 deubiquitinase 1)
- Vash1 (vasohibin 1)
- Cpa4 (carboxypeptidase A4)
- Scpep1 (serine carboxypeptidase 1)
- Cpd (carboxypeptidase D)
- Agbl4 (ATP/GTP binding protein-like 4)
